# positive regulation of protein kinase A signaling (GO:0010739)

Organism: Mus musculus
Source: miEAA, GO Annotations indirect mature

microRNAs (38):
mmu-miR-1971, mmu-miR-466d-5p, mmu-miR-297a-5p, mmu-miR-297b-5p, mmu-miR-150-5p, mmu-miR-466i-5p, mmu-miR-466e-5p, mmu-miR-295-3p, mmu-miR-15a-5p, mmu-miR-1981-5p, mmu-miR-200a-3p, mmu-miR-302d-3p, mmu-miR-3110-5p, mmu-miR-664-3p, mmu-miR-105, mmu-miR-302b-3p, mmu-miR-1187, mmu-miR-297c-5p, mmu-miR-758-3p, mmu-miR-291a-3p, mmu-miR-669n, mmu-miR-129-5p, mmu-miR-466p-5p, mmu-miR-466b-5p, mmu-miR-466c-5p,
mmu-miR-592-5p, mmu-miR-141-3p, mmu-miR-302a-3p, mmu-miR-1964-5p, mmu-miR-294-3p, mmu-miR-5125, mmu-miR-466k, mmu-miR-466l-5p, mmu-miR-124-3p, mmu-miR-136-5p, mmu-miR-5127, mmu-miR-466a-5p, mmu-miR-466o-5p
